glucokinase activity
Homo sapiens, Gene Ontology annotations

Catalysis of the reaction: ATP + D-glucose = ADP + D-glucose-6-phosphate.

Identifier: GO:0004340
Parent terms: is a hexokinase activity
Aspect: molecular function
Evidence codes: EXP inferred from experiment; IBA biological aspect of ancestor; IDA direct assay; IEA electronic annotation; IMP mutant phenotype; ISS sequence or structural similarity; TAS traceable author statement

Genes annotated directly (5):
- GCK (glucokinase): enables, IDA PMID:12941786; IDA PMID:16173921; IMP PMID:18322640; IMP PMID:19146401; 6 more
- HK1 (hexokinase 1): enables, TAS; ISS; IBA; IEA
- HK2 (hexokinase 2): enables, IDA PMID:29298880; TAS; IBA; IEA
- HK3 (hexokinase 3): enables, EXP PMID:8717435; TAS; ISS; IBA; 1 more
- HKDC1 (hexokinase domain containing 1): enables, IDA PMID:30517626; IBA; IEA
